Curated Gene Ontology annotations of one organism
Evidence codes: EXP inferred from experiment

5'-3' RNA polymerase activity (molecular function, GO:0034062)
- Q6UP17 (Genome polyprotein): enables, EXP PMID:20423615

ATP hydrolysis activity (molecular function, GO:0016887)
- Q6UP17: enables, EXP PMID:23449794

Organism: Ectropis obliqua picorna-like virus
